Gene set: RNA stabilization
Species: Homo sapiens
Database: Harmonizome dataset GO Biological Process Annotations 2025
Description: Prevention of degradation of RNA molecules. (Gene Ontology, GO_0043489)
Link: http://amigo.geneontology.org/amigo/term/GO:0043489
Set type: biological process
Association: gene-biological process associations from curated gene annotations
Measurement: association by literature curation

Genes (42):
AXIN2, CIRBP, CPAMD8, DHX36, DKC1, DND1, E2F1, EIF4ENIF1, ELAVL1, FAM76B, FUS, GDNF, HNRNPU, IGF2BP2, IREB2, LARP1, MEIOC, METTL1, METTL14, NAF1, NOCT, NRDE2, NSUN2, PABPC1, PAIP1,
PARN, PHAX, QKI, RBM24, RNASEH1, SLC11A1, TAF15, TENT5A, TENT5B, TENT5C, TENT5D, THRAP3, TRDMT1, YBX1, ZAR1, ZC3H14, ZCCHC17
